Transcription factor: BPTF (bromodomain PHD finger transcription factor)
Species: Homo sapiens
Database: ChEA3 tissue library, endocrine glands
Content: genes co-expressed with the factor in samples of this tissue

Co-expressed genes (300):
ZNF471, USP34, ERVW-1, CHD6, RANBP2, GOLGB1, MYCBP2, BLTP1, UTRN, CPLANE1, NF1, AP000769.1, SETX, CFLAR, NCOR1, NOPCHAP1, SETD5, PCM1, ALMS1, RALGAPA2, N4BP2, BIRC6, RP11-124L9.2, VPS13C, KIAA0825,
SPG11, BAZ2B, MTR, ZNF507, RP11-848G14.5, NSD1, ZNF621, HECTD4, DMXL1, MON2, OTUD4P1, N4BP2L2, STK33, SPTLC3, VPS13D, PHF3, FER, SPEN, ARID1B, KDM4C, MYO9A, PBRM1, RP11-317B17.4, SHPRH, LCLAT1,
MDN1, ERCC6, HERC1, TNRC6B, ZNF91, LRBA, B4GALNT2, ZNF354B, RAB11FIP1P1, DNM1P47, SYNE2, FGD6, ATP9B, FBXO15, SETBP1, ADGB, SCAF11, RP11-98J23.1, KMT2A, NIPBL, RAPGEF2, MACF1, CAPN7, APOL4, ZSCAN30,
TTC3, FCRL5, MPDZ, USP9X, TIGD1, DDHD1, KIAA1328, FRK, NMNAT1P1, CREBBP, CTD-2553L13.7, AFF1, HECTD1, SLC5A3, DYNAP, DNAH7, ITSN2, FSIP2, THADA, GLG1, AC124312.1, ZNF518B, UBR3, ALPK1, AKAP13,
HUWE1, KMT2C, HTR1DP1, LRRC37A4P, AC026348.1, WDR7, FAM228B, RPAP2, HLA-DPB2, AKAP11, ATXN1, TASOR2, DOCK1, RREB1, RPL12P20, RP11-342L8.2, DOP1A, PATJ, HERC2, AC008072.1, CCDC7, CEP192, PIKFYVE, BRD10, CAPS2,
CHD7, ZNF407, RP1-3E10.2, DDX10P1, RALGAPA1, ATF7IP, RABGAP1L, ATM, TUT4, RP11-95J11.1, ZNF37A, NDUFA3P2, EVI5, FOCAD, ZNF236, ZBTB20, RP11-320P11.1, RP11-106E7.1, WDFY3, REV1, PPP6R3, ADAM32, DICER1, RP11-255H23.2, TASOR,
PTPN13, MAGI1, MKRN5P, RP11-1264N5.1, AKR1B15, CRYBG3, NCOA2, AC104058.1, NKTR, DNAH6, INTU, RBM12B, YLPM1, SORL1, TULP4, ZXDC, UBE2CP1, GOLGA4, SMAD2, TOGARAM1, MED13L, GCNT1P1, NBAS, NRSN1, SMG1P1,
RP11-114N19.5, GAPDHP39, KAT6B, CDK13, SZT2, MDM4, SECISBP2, ODF2L, ARAP2, VPS13A, EFHC1, ANKAR, INO80D, DCDC2B, VPS13B, PRR14L, ULK4, PHB1P6, CUBN, KIAA1671, ZNF148, SASH1, SCAF8, MARF1, SLC2A3P2,
AHNAK, ZZZ3, CEP128, EIF4B, NDUFB4P6, DDX17, MAGI3, RP11-220I1.4, PHIP, LRP2, LRRC37A2, IGF1R, AC006994.1, USF3, RP11-749H20.3, NR3C2, UBR2, SETD2, GTF2I, TSGA10, ZNF772, HOMER1, YBX1P3, CCDC122, TRIP11,
CFAP69, RPS26P21, RPL17P3, EFCAB6, VPS8, TRIM2, NFIA, RALGAPB, AC003989.4, OMG, NANOGP4, ZC3H11D, DNAAF9, RUFY3, ALDH7A1P1, RP11-162G10.1, RP11-289A15.1, PBX1, POTEC, RABGAP1, ZNF480, TNKS, AC003989.3, ZNF516, RELCH,
ZFYVE9, NEK1, ANKRD30BL, RP11-73E6.2, REL, ITPR1, ERC1, CLDN20, TRANK1, EIF4G3, EP300, ZNF736, MTRFR, HYDIN, RYR2, BRWD3, FAT4, TRRAP, KDM5A, RPL17P17, LCOR, DDX60L, KYNU, ATRX, ATP1B1P1,
LRIG3, KDM3B, RP3-388M5.8, PPP1R8P1, DOCK11, SSR1P1, CLN5, USP17L2, UBN2, ZNF721, AFDN, KPNA5, EPC2, DOCK5, SMG1P3, RIMBP3, RNF169, ATXN7, PTPRS, MAP3K2, MED28P3, DIDO1, FAM13B, SON, COL4A5
